Relations of Homo sapiens SAP30BP in MSigDB transcription factor motif sets, through Pathway Commons

SAP30BP has its expression controlled by CREB1.